# ZNF846 (zinc finger protein 846)

Organism: Homo sapiens
Source: ChEA3 tissue library, prostate
Content: genes co-expressed with the factor in samples of this tissue

Co-expressed genes (300):
SLC5A7, AOC4P, CEACAM21, FXYD6-FXYD2, HAS1, SLC39A12, XPNPEP2, CTD-2026G22.1, DEFB124, LGALS12, GEM, PPP1R14A, SEL1L2, GSTM1, FABP4, RHOXF1, TSKS, RP11-578F21.6, HAND1, IL13, EGFL6, CIDEA, PSD, CCDC178, SLN,
SLC13A2, CTD-2587H24.4, RP3-369A17.6, CES5A, BIRC7, WDR49, BTBD16, COX7A1, CCDC69, RP5-874C20.8, VIP, SNCG, CASR, CES1P1, SNX31, TDRD3, RSPO2, CTD-2528L19.4, SEZ6L, FHL1, DYNC1I1, TNNI2, CSNK1A1P1, KRT83, S100A6,
INMT-MINDY4, RP11-244E17.1, AC002985.3, CHURC1-FNTB, TNNT3, TH, RBFOX3, HEPH, GLT1D1, ANGPTL5, VASP, SPINK4, ART5, NT5C3AP1, MYO18B, C7, SYN1, MROH2A, BCO1, AURKC, PIWIL4, TNNT2, TULP2, CCDC9, ATP13A4,
TBX20, PLAAT5, REM1, PTGS1, ARHGEF25, KCNIP1, CRB2, DIXDC1, MAMSTR, EVPLL, IFFO1, GFRA3, PPP1R36, NR1H4, ARPC4-TTLL3, ZFYVE21, TBX4, ALDH1L1, EVA1C, RIT2, LOC102724594, LARGE1, PPP1R12C, IGLV8-61, IL34,
RARRES2, CARD8, DPEP2, MTA3, CH17-224D4.2, PKD2L1, MYH11, GPR34, ZNF235, HCST, CPQ, HSPA12B, GAP43, DES, GNA14, TOR1AIP1, ARMC9, ZIM2, EBF1, MYLK, ARHGAP10, PRELID2, P2RX4, DNAAF9, FXYD6,
LGI4, TMEM132C, ABCA8, RAB23, CEP112, HS3ST6, MARK4, RBP1, CLU, ANXA13, SKAP1, TRPA1, KLHDC1, SMTN, BATF, FGF7, ADGRB3, ABRAXAS1, ZNF333, CTC-260E6.2, FKBP7, ELMO1, PKIG, DGLUCY, GALNT15,
CPNE6, ADHFE1, DENND2A, TIAM2, ABCA9, COL4A6, NYAP1, L3MBTL1, ZNF224, NRIP2, SLC30A8, CC2D2A, DBH, CCDC198, RP11-687F6.4, ANKS1B, ARHGEF6, RP11-286N22.8, FAM149A, CD81, CYP7B1, TAS2R14, HSD17B2, EPC1, FRMD4A,
LDB2, TBCK, MBD5, P2RX6, GAL3ST1, CALCOCO2, KLF8, PDZRN4, FAM13C, SHD, DAAM2, SLC6A12, CACNB2, PXYLP1, PIEZO2, TPCN2, QPRT, COLEC10, SEPTIN4, AC008074.1, ZNF418, PRKAG2, GARNL3, LRCH3, NPHP3,
WASHC3, ZNF135, AMN1, ZNF559, PLA2R1, ZNF833P, ZFP14, KALRN, KSR1, ZEB1, PTPN5, ADAM33, LRRK2, THPO, IGSF6, ANKRD44, KRABD4, AOC3, MAGI2, BIVM-ERCC5, MFGE8, PTPRN, TBC1D10A, ZNF483, ZDHHC1,
NCKAP1L, CHRDL1, CDH19, TRAPPC12, IL11RA, ADCY2, DTNA, PREX2, PDE7B, CYYR1, PDLIM7, RYR3, WDR19, RBMS3, ZSCAN18, ZNF383, SCML4, UBR2, ASXL3, ABI3, LRP2BP, PRDM5, PRMT2, DNM1P46, ALKAL2,
HPD, ZNF250, TAC1, HYI, SZT2, AKAP13, TGFB1I1, MYO3B, KATNAL2, PATE4, MYH7B, STON1-GTF2A1L, SORCS1, PTBP2, MTMR10, TMEM67, CBLB, ARID1B, ZNF555, SLC27A1, SBF2, DMD, U2AF1L4, THADA, DNAH7,
MACF1, CHP2, GOLGA8R, PARP6, SOX5, HERC1, TYROBP, DCLK1, FOXP2, DRC3, MYOZ1, PABIR3, CYBRD1, ZNF25, ZNF773, CRTC3, CCM2L, OPTN, LCA5, AHI1, ZFP2, SMIM26, ZNF568, ZFPM2, MYO9A
